Pathway: folate polyglutamylation
Species: Saccharomyces cerevisiae
Database: YeastCyc, ConsensusPathDB

Genes (6):
ADE3, MET7, MIS1, RMA1, SHM1, SHM2
